GO term: neural crest cell development
Species: Mus musculus
Database: Gene Ontology annotations
Description: The process aimed at the progression of a neural crest cell over time, from initial commitment of the cell to its specific fate, to the fully functional differentiated cell.
Identifier: GO:0014032
Parent terms: is a stem cell development; part of neural crest cell differentiation
Child terms with annotated genes: neural crest cell migration (45); cardiac neural crest cell development involved in heart development (14)
Aspect: biological process
Evidence codes: IBA biological aspect of ancestor; IEA electronic annotation; IGI genetic interaction; IMP mutant phenotype; ISO sequence orthology; ISS sequence or structural similarity

Genes annotated directly (26):
- Hand2 (heart and neural crest derivatives expressed 2): acts upstream of or within, IMP (occurs in 2nd branchial arch mesenchyme derived from neural crest) PMID:9671575; IMP (occurs in 1st branchial arch mandibular component mesenchyme derived from neural crest) PMID:9671575; IMP (occurs in 1st branchial arch maxillary component mesenchyme derived from neural crest) PMID:9671575; IMP (occurs in 3rd branchial arch mesenchyme derived from neural crest) PMID:9671575; 1 more
- Foxc1 (forkhead box C1): acts upstream of or within, IGI with Foxc2 (occurs in 1st branchial arch; results in development of migratory neural crest cell) PMID:16839542; IGI with Foxc2 (occurs in 2nd branchial arch; results in development of migratory neural crest cell) PMID:16839542; IGI with Foxc2 (occurs in 3rd branchial arch; results in development of migratory neural crest cell) PMID:16839542
- Mapk1 (mitogen-activated protein kinase 1): acts upstream of or within, IGI with Mapk3 PMID:18952847
- Tapt1 (transmembrane anterior posterior transformation 1): involved in, ISS
- Sox8 (SRY (sex determining region Y)-box 8): involved in, IBA; IEA
- Cdh2 (cadherin 2): involved in, IMP PMID:26750727
- Foxc2 (forkhead box C2): acts upstream of or within, IGI with Foxc1 (occurs in 1st branchial arch; results in development of migratory neural crest cell) PMID:16839542; IGI with Foxc1 (occurs in 2nd branchial arch; results in development of migratory neural crest cell) PMID:16839542; IGI with Foxc1 (occurs in 3rd branchial arch; results in development of migratory neural crest cell) PMID:16839542
- Nolc1 (nucleolar and coiled-body phosphoprotein 1): involved in, ISS; ISO
- Sox10 (SRY (sex determining region Y)-box 10): involved in, IEA
- Bmpr1a (bone morphogenetic protein receptor, type 1A): acts upstream of or within, IMP PMID:19793887
- Tcof1 (treacle ribosome biogenesis factor 1): involved in, ISS; ISO
- Klhl12 (kelch-like 12): involved in, ISS; IEA; ISO
- Sox9 (SRY (sex determining region Y)-box 9): acts upstream of or within, IMP (occurs in trunk mesenchyme derived from neural crest; results in development of migratory trunk neural crest cell) PMID:15691760 | involved in, IEA
- Cyp26a1 (cytochrome P450, family 26, subfamily a, polypeptide 1): acts upstream of or within, IGI with Cyp26c1 PMID:17067568
- Pef1 (penta-EF hand domain containing 1): involved in, ISS; IEA; ISO
- Kbtbd8 (kelch repeat and BTB (POZ) domain containing 8): involved in, IEA; ISS; ISO
- Rdh10 (retinol dehydrogenase 10 (all-trans)): acts upstream of or within, IMP PMID:17473173
- Ednra (endothelin receptor type A): acts upstream of or within, IMP (results in development of migratory neural crest cell) PMID:15306564; IMP (occurs in 1st branchial arch mesenchyme derived from neural crest; results in development of migratory cranial neural crest cell) PMID:15327783; IMP (occurs in glossopharyngeal ganglion) PMID:9449664; IMP (occurs in trigeminal ganglion) PMID:9449664; 10 more
- Snai2 (snail family zinc finger 2): involved in, IEA; ISO
- Cyp26c1 (cytochrome P450, family 26, subfamily c, polypeptide 1): acts upstream of or within, IGI with Cyp26a1 PMID:17067568
- Mapk3 (mitogen-activated protein kinase 3): acts upstream of or within, IGI with Mapk1 PMID:18952847
- Pdcd6 (programmed cell death 6): involved in, ISS; IEA; ISO
- Arb2a (ARB2 cotranscriptional regulator A): involved in, IMP PMID:29311329
- Edn1 (endothelin 1): acts upstream of or within, IMP (occurs in 1st branchial arch mesenchyme derived from neural crest; results in development of migratory cranial neural crest cell) PMID:15327783; IMP (occurs in 2nd branchial arch mesenchyme derived from neural crest; results in development of migratory cranial neural crest cell) PMID:9671575; IMP (occurs in 1st branchial arch mandibular component mesenchyme derived from neural crest; results in development of migratory cranial neural crest cell) PMID:9671575; IMP (occurs in 1st branchial arch maxillary component mesenchyme derived from neural crest; results in development of migratory cranial neural crest cell) PMID:9671575; 1 more
- Aldh1a2 (aldehyde dehydrogenase family 1, subfamily A2): acts upstream of or within, IMP (occurs in head mesenchyme derived from neural crest; results in development of migratory cranial neural crest cell) PMID:16368932; IGI with Cyp26a1 PMID:17067568; IGI with Cyp26c1 PMID:17067568
- Tfap2a (transcription factor AP-2, alpha): acts upstream of or within, IMP (occurs in embryo; results in development of migratory cranial neural crest cell) PMID:8622766

Further genes annotated to more specific terms (45):
Acvr1, Ankrd11, Cdc42, Cfl1, Cited2, Coro1c, Dicer1, Edn3, Ednrb, Efnb1, Erbb4, Fgf15, Fn1, Folr1, Gbx2, Gdnf, Gfap, Hes1, Hif1a, Htr2b, Isl1, Jag1, Kitl, Lama5, Mir452,
Nrp1, Nrp2, Nrtn, Ovol2, Pax3, Pax6, Phactr4, Phox2b, Pitx2, Radil, Ret, Sema3a, Sema3c, Sema3d, Sema3f, Shh, Smo, Tbx1, Twist1, Zeb2
